# PMC9138157-peerj-10-13250-s007.xlsx-Up-regulated Genes In VAT-Up-regulated Genes In VAT

Organism: Homo sapiens
Source: Enrichr library Rummagene signatures
Set type: gene sets mined from supplementary tables of open-access papers
Resource: https://rummagene.com/

Labelled up (1004):
AANAT, ABCD2, ABCE1, ACKR2, ACOT9, ACP5, ACRBP, ACSL4, ACSS3, ACTA2, ACTG1, ACVR1C, ACVRL1, ADAM10, ADAMTS1, ADAMTS15, ADAMTS16, ADAMTS3, ADAMTS6, ADAMTS9, ADAMTSL5, ADCY4, ADGRD1, ADGRE2, ADGRE5,
ADGRG6, ADGRL3, ADGRL4, ADORA3, ADRA2C, ADRB1, AFAP1, AGMO, AGT, AHR, AHSA1, AIP, AK5, ALAS2, ALCAM, ALDH1A2, ALDH1A3, ALOX12B, ALPL, ALX1, AMBN, AMMECR1L, ANGEL2, ANGPTL1, ANKRD22,
ANKRD27, ANKRD50, ANPEP, AP2B1, APH1B, AREG, ARHGAP18, ARHGAP26, ARHGAP31, ARHGAP39, ARHGEF3, ARHGEF38, ARID3C, ARID5B, ARL13B, ARL15, ARL4D, ARMCX2, ARSK, ARV1, ASB9, ATAT1, ATF1, ATF3, ATG4C,
ATM, ATP11C, ATP2B2, ATP8A1, ATP8B1, ATP8B4, AVPR2, B3GALNT1, B3GALNT2, B3GALT6, B3GAT1, B3GNT6, B4GALT5, B9D2, BACH2, BAG2, BANP, BATF3, BAZ1A, BBS12, BCL10, BCORL1, BDKRB1, BDKRB2, BDP1,
BEST3, BIRC3, BLTP1, BLZF1, BMP3, BMP7, BMS1, BRCA1, BRWD1, BRWD3, BTNL9, C1QBP, C2CD3, C5AR1, C7, C8orf44-SGK3, CA3, CAB39L, CACHD1, CACNA1I, CALCOCO2, CALCRL, CALHM5, CALR, CAMK1,
CAND1, CAPRIN1, CASKIN2, CAVIN2, CBLB, CCBE1, CCDC117, CCDC126, CCDC136, CCDC39, CCDC81, CCDC82, CCDC85A, CCDC9B, CCL19, CCL21, CCN1, CCN3, CCN4, CCNA1, CCND1, CCND2, CCSER1, CCT2, CCT4,
CD163, CD200R1, CD200R1L, CD22, CD248, CD53, CDC20, CDC42EP4, CDH19, CDH2, CDH6, CDH8, CDK19, CEBPB, CEBPD, CEP41, CEP83, CEPT1, CHIA, CHM, CHMP7, CHORDC1, CHRM2, CHST3, CISH,
CLEC14A, CLEC3B, CLIC5, CLK1, CLPS, CLTC, CMKLR1, CMTM3, CMTR2, CNN1, CNN3, CNPY3, CNTN4, CNTN6, COG4, COL14A1, COL28A1, COL6A6, COLGALT1, COX7A1, CPNE5, CPZ, CREB5, CRELD1, CREM,
CRIP3, CSNK1G1, CSTF2, CTHRC1, CTSF, CTSS, CTTNBP2NL, CXCL1, CXCL11, CXCL2, CXCL3, CYP1B1, CYP21A1P, CYP21A2, CYP26C1, CYP8B1, CYSLTR2, CYTIP, CYYR1, DAB2IP, DACH1, DARS2, DAXX, DBN1, DCAF1,
DCAF12, DCAF7, DCBLD1, DCC, DCLK1, DCPS, DCT, DCUN1D4, DDI2, DDIT4, DDX17, DDX39B, DDX50, DEDD2, DENND2A, DESI2, DFFA, DGKH, DIO1, DIPK2B, DKK3, DLC1, DLL1, DLL4, DLX3,
DMTF1, DNAAF9, DNAJC1, DNAJC9, DND1, DNMT1, DOCK10, DOCK4, DOCK6, DOK4, DPH5, DPT, DPYSL3, DRG1, DUSP1, DUSP16, DYNC1I2, DYNLL1, DYNLL2, DZIP3, EDAR, EDNRB, EED, EEIG2, EFHD1,
EHBP1, EHD3, EHD4, EIF1AD, EIF4A1, EIF4A2, EIF4G2, EMCN, EMP2, ENC1, ENPP1, ENPP6, ENSA, ENTPD1, ENTPD5, EPHB2, ERAP1, ERRFI1, ESF1, ETS1, EVA1C, EXOC4, EXOC6, EYA3, F2R,
F2RL1, F8, FAM110D, FAM124A, FAM131C, FAM167B, FAM20B, FAR1, FAR2, FASTKD1, FBLN5, FBXL16, FBXO32, FDPS, FDX1, FEM1B, FER, FERMT1, FFAR4, FGF1, FGF18, FGF2, FGFR4, FILIP1, FILIP1L,
FKBP4, FKBP5, FLNC, FLT1, FMNL3, FMO1, FMO4, FOS, FOSL2, FPGT, FRYL, FSTL3, FUCA2, G0S2, G3BP1, GABRB1, GABRB3, GAL3ST1, GALNT16, GALNT18, GALNT7, GARIN1B, GATA6, GCA, GCM1,
GCNT1, GCNT3, GDF6, GDI1, GEM, GFPT2, GGCX, GIMAP4, GIPC3, GJA1, GJA5, GJB6, GJC1, GOLGA3, GPBP1, GPC1, GPR4, GPRC5A, GPRC5B, GPX3, GREM1, GRIA2, GRK5, GRPEL2, GTF2A1,
GTF2A1L, GUCY1A2, GYS2, HACL1, HAND2, HBB, HBD, HCRT, HDAC1, HEATR4, HELB, HENMT1, HERC4, HES2, HEY1, HGFAC, HIF1A, HIGD1C, HIKESHI, HILPDA, HMCN1, HMCN2, HMGCR, HNRNPU, HOMER1,
HOXA10, HOXA5, HOXC10, HPGD, HSP90B1, HSP90B2P, HSPA12A, HSPA4, HSPA5, HSPA8, HSPB1, HSPD1, HSPE1, HSPH1, HYAL2, HYCC2, HYOU1, IER5, IFNAR1, IFTAP, IGF1R, IGFBP2, IGFBP4, IGSF10, IKZF2,
IL17RB, IL1R1, IL1R2, IL33, IL6, ILDR2, INHBB, INTS3, INTS7, IPO11, IPO7, IRF2BP2, ITGA1, ITGA11, ITGA4, ITGA5, ITGB3, ITGB8, ITPR1, ITPR2, ITPRIPL1, IWS1, JADE3, JAM2, JDP2,
JMJD6, JPH4, JRKL, KANK3, KAT2A, KBTBD7, KCNJ2, KCNJ8, KCNRG, KCTD19, KCTD21, KHDC4, KIAA0408, KIAA1755, KIF3A, KIRREL3, KITLG, KLB, KLF2, KLHL2, KLHL3, KLHL33, KMT5B, KRABD3, LAMA3,
LAMC2, LCK, LDB2, LEO1, LEPROT, LFNG, LHFPL2, LHFPL5, LIFR, LINGO1, LIPC, LMNB2, LMOD1, LONRF1, LONRF3, LPCAT2, LRRC1, LRRC32, LRRC66, LSM6, LTBP1, LUZP1, LVRN, LY9, LYAR,
LYSMD3, MAFF, MAN1A1, MANF, MAP1B, MAP2, MAP2K1, MAP3K11, MAP3K6, MAPK14, MARCHF3, MAT2A, MATCAP1, MATN4, MBP, MCAM, MCL1, MCU, MDFIC, ME2, MEGF6, MEIS1, MEN1, MEOX1, MEOX2,
MEPCE, MESP2, METAP1, MEX3C, MFAP5, MGAT4A, MIER3, MINDY2, MINDY3, MLXIP, MMD, MMP27, MMRN2, MNDA, MOCOS, MORC3, MROH2B, MRPL50, MRPL57, MRPS21, MSH3, MTO1, MUS81, MYADM, MYBPH,
MYH13, MYH8, MYO1E, MYOCD, MYOF, MYOM1, NAB2, NABP1, NALF1, NCBP2, NCBP2L, NCDN, NDE1, NDNF, NDST4, NDUFAF1, NDUFB2, NEDD4, NES, NEXN, NFIL3, NFYA, NIP7, NIPA1, NIT1,
NMRK2, NOA1, NOC3L, NOTCH4, NOVA2, NOX4, NPAS3, NPEPPS, NPL, NPNT, NPR3, NPTX1, NPTX2, NR2E3, NR4A3, NRDC, NRG1, NTN1, NTRK2, NUFIP2, NYAP2, OGT, OLFM3, OR6K6, OR6N2,
OSMR, OSR1, P2RX3, P2RX7, P4HA1, P4HA2, PAFAH2, PALM2AKAP2, PAMR1, PAN2, PAPPA, PAQR9, PARD6B, PARP14, PBRM1, PBX3, PCDH7, PCDH9, PCSK5, PCSK6, PDE10A, PDE5A, PDE7B, PDGFB, PDGFD,
PDK4, PDLIM5, PDZRN4, PEG3, PELO, PEX11A, PGM3, PGR, PHLDA1, PHLDA2, PI15, PI16, PIBF1, PIK3CG, PITX1, PKDCC, PKN2, PKNOX1, PLA1A, PLCB3, PLCH2, PLD1, PLEKHS1, PLIN4, PLOD2,
PLOD3, PLXDC1, PNPLA6, POGLUT3, POLR1A, POLR3B, PPARG, PPFIBP1, PPID, PPM1K, PPP1R42, PPP2R5B, PPP4R3B, PPRC1, PREPL, PREX2, PRKRA, PRMT1, PRMT2, PRNP, PROB1, PRR5L, PRRG2, PRSS57, PTCH2,
PTER, PTGER3, PTGS1, PTN, PTPN4, PTPRB, PTPRD, PTPRF, PTPRQ, PTX3, PXDN, PYCARD, PYHIN1, QSER1, QTMAN, RAB11FIP4, RAB20, RAB25, RAB27A, RAB3C, RAG2, RAI14, RALGAPA2, RALGPS2, RAPGEF3,
RAPGEF5, RARRES2, RASGRP2, RASIP1, RASSF1, RASSF9, RBBP5, RBL2, RBM14, RBM14-RBM4, RBM6, RCBTB2, RCHY1, RERG, RET, REXO4, RFK, RFX1, RFX3, RGS1, RGS17, RGS18, RGS2, RHOBTB1, RHOU,
RIMS1, RIPK3, RIPOR3, RNF111, RNF17, RP2, RPH3A, RPH3AL, RPL35A, RPL7L1, RPRM, RPS3, RPS6KA3, RRH, RRP12, RRP15, RRP36, RSPO1, RSRC2, RSRP1, S100A10, S100A14, SACM1L, SAMHD1, SAP30L,
SAT1, SCN2B, SCN3A, SCN7A, SEC23IP, SELL, SELP, SEMA3B, SEMA3F, SEMA3G, SEMA4F, SEMA6B, SEMA7A, SERPINB8, SERPINE1, SERPINF1, SERPINH1, SERPINI1, SERTAD1, SERTM1, SETDB2, SFRP2, SGK3, SGMS1, SH2B2,
SH3RF2, SH3TC2, SHANK3, SHCBP1L, SHLD1, SHLD2, SHPRH, SHROOM4, SKIL, SLC16A12, SLC17A8, SLC1A5, SLC22A13, SLC25A27, SLC27A4, SLC27A6, SLC35A5, SLC35F2, SLC38A2, SLC39A10, SLC39A14, SLC44A5, SLC51A, SLC5A3, SLC7A10,
SLC8A1, SLC9B2, SLCO2A1, SLF2, SLIT1, SLIT3, SLITRK4, SMARCAL1, SMIM26, SMPD2, SMPX, SMTN, SNAI1, SNAPC3, SNX12, SOAT1, SORBS2, SORL1, SOX17, SOX18, SPATA2L, SPEF1, SPIDR, SPRY1, SPRY2,
SPRY3, SPTLC2, SRGN, SRL, SRPX, SRSF3, SRSF7, ST3GAL2, ST3GAL4, STAT3, STIP1, STK38L, STK39, STMN4, STX11, STXBP5L, SUGT1, SWT1, SYNE2, SYNPO2, SYT11, SZRD1, TACR1, TADA3, TAF13,
TAF1B, TAF4B, TAGLN, TAL1, TASOR, TBC1D5, TBC1D8B, TBX18, TBX3, TCF23, TCIM, TCN2, TEK, TENT5A, TENT5C, TEP1, TGFB1, TGFB1I1, TGM2, THAP1, THBS1, THBS3, THNSL1, THRB, THUMPD3,
TIA1, TINF2, TLE1, TLNRD1, TLR2, TLR3, TM2D1, TMC7, TMCC3, TMEM100, TMEM140, TMEM170A, TMEM185B, TMEM204, TMEM26, TMEM44, TMEM88, TMOD3, TMTC1, TNFAIP1, TNFRSF11A, TNFRSF12A, TNFRSF17, TNFSF9, TNKS2,
TOB2, TOMM7, TP53, TPM1, TPM2, TPPP, TPPP3, TRAF1, TRAK2, TRIB2, TRIM45, TRIM47, TRIOBP, TRIP10, TRIR, TRPC6, TSC22D1, TSC22D2, TSC22D3, TSLIG3A, TSPAN12, TSPAN13, TSPAN5, TTC16, TTC23,
TTC27, UAP1, UBA6, UBASH3B, UBD, UBE2QL1, UBE2S, UBE3A, UBQLN4, UGDH, UGGT2, UGP2, UHRF2, UPF2, USHBP1, USP14, USP31, USP9X, UST, UTP20, UTP6, UTRN, VASH2, VASP, VCL,
VEGFD, VIRMA, VPS45, VSIR, VWA1, WASHC4, WDCP, WDR47, WDR89, WDR93, WEE1, WNT16, WNT2B, WNT5B, WT1, XBP1, XPO1, YEATS2, YWHAH, ZBTB11, ZBTB16, ZBTB33, ZBTB38, ZBTB40, ZBTB45,
ZCCHC2, ZFP30, ZFP36L2, ZFP82, ZFP90, ZFYVE16, ZHX2, ZNF106, ZNF146, ZNF217, ZNF235, ZNF239, ZNF248, ZNF260, ZNF287, ZNF322, ZNF366, ZNF394, ZNF407, ZNF467, ZNF518A, ZNF654, ZNF667, ZNF683, ZNF692,
ZRSR2, ZRSR2P1, ZSWIM3, ZUP1

Study: PMC9138157
